# Increased circulating renin concentration

Organism: Homo sapiens
Source: Human Phenotype Ontology gene annotations

An increased level of renin in the blood.

Genes with this phenotype in their diseases (19):
- BSND (barttin CLCNK type accessory subunit beta): Bartter syndrome type 4 (ORPHA:89938, very frequent)
- CASR (calcium sensing receptor): autosomal dominant hypocalcemia 1 (OMIM:601198, occasional)
- CLCNKA (chloride voltage-gated channel Ka): Bartter syndrome type 4 (ORPHA:89938, very frequent)
- CLCNKB (chloride voltage-gated channel Kb): Bartter syndrome type 4 (ORPHA:89938, very frequent); Bartter disease type 3 (OMIM:607364)
- CYP11A1 (cytochrome P450 family 11 subfamily A member 1): 46,XY difference of sex development-adrenal insufficiency due to CYP11A1 deficiency (ORPHA:168558, very frequent); Inherited isolated adrenal insufficiency due to partial CYP11A1 deficiency (ORPHA:289548, very frequent)
- CYP11B2 (cytochrome P450 family 11 subfamily B member 2): corticosterone methyloxidase type 1 deficiency (OMIM:203400); corticosterone methyloxidase type 2 deficiency (OMIM:610600); Early-onset familial hypoaldosteronism (ORPHA:556030, frequent)
- HSD3B2 (hydroxy-delta-5-steroid dehydrogenase, 3 beta- and steroid delta-isomerase 2): Congenital adrenal hyperplasia due to 3-beta-hydroxysteroid dehydrogenase deficiency (ORPHA:90791, frequent)
- INSR (insulin receptor): Donohue syndrome (ORPHA:508, occasional)
- KCNJ1 (potassium inwardly rectifying channel subfamily J member 1): Bartter disease type 2 (OMIM:241200, 9/9)
- KCNJ10 (potassium inwardly rectifying channel subfamily J member 10): EAST syndrome (OMIM:612780); EAST syndrome (ORPHA:199343, very frequent)
- KCNJ16 (potassium inwardly rectifying channel subfamily J member 16): hypokalemic tubulopathy and deafness (OMIM:619406, 7/7)
- MAGED2 (MAGE family member D2): Bartter disease type 5 (OMIM:300971)
- NR3C2 (nuclear receptor subfamily 3 group C member 2): autosomal dominant pseudohypoaldosteronism type 1 (OMIM:177735)
- SCNN1A (sodium channel epithelial 1 subunit alpha): Generalized pseudohypoaldosteronism type 1 (ORPHA:171876, very frequent)
- SCNN1B (sodium channel epithelial 1 subunit beta): pseudohypoaldosteronism, type IB2, autosomal recessive (OMIM:620125); Generalized pseudohypoaldosteronism type 1 (ORPHA:171876, very frequent)
- SCNN1G (sodium channel epithelial 1 subunit gamma): PSEUDOHYPOALDOSTERONISM, TYPE IB3, AUTOSOMAL RECESSIVE (OMIM:620126, 1/1); Generalized pseudohypoaldosteronism type 1 (ORPHA:171876, very frequent)
- SLC12A1 (solute carrier family 12 member 1): Bartter disease type 1 (OMIM:601678)
- SLC12A3 (solute carrier family 12 member 3): Gitelman syndrome (OMIM:263800)
- SLC26A3 (solute carrier family 26 member 3): congenital secretory chloride diarrhea 1 (OMIM:214700, 2/2)

Identifier: HP:0000848
Synonyms: Elevated blood renin level; Elevated plasma renin; Hyperreninemia; Increased circulating renin level; Increased plasma renin; Increased serum renin
Parent terms: is a Abnormal circulating renin concentration
